Organism: Homo sapiens
Source: miEAA, miRTarBase mature

microRNAs (39):
- hsa-miR-1273h-5p
- hsa-miR-148b-3p
- hsa-miR-149-3p
- hsa-miR-1827
- hsa-miR-26b-5p
- hsa-miR-30b-3p
- hsa-miR-30c-1-3p
- hsa-miR-30c-2-3p
- hsa-miR-3122
- hsa-miR-3665
- hsa-miR-3689a-3p
- hsa-miR-3689b-3p
- hsa-miR-3689c
- hsa-miR-383-3p
- hsa-miR-3913-5p
- hsa-miR-3929
- hsa-miR-4478
- hsa-miR-450a-1-3p
- hsa-miR-4649-3p
- hsa-miR-4728-5p
- hsa-miR-4736
- hsa-miR-485-5p
- hsa-miR-498-5p
- hsa-miR-6513-5p
- hsa-miR-665
- hsa-miR-6779-5p
- hsa-miR-6780a-5p
- hsa-miR-6785-5p
- hsa-miR-6788-5p
- hsa-miR-6799-5p
- hsa-miR-6808-5p
- hsa-miR-6883-5p
- hsa-miR-6884-5p
- hsa-miR-6893-5p
- hsa-miR-7106-5p
- hsa-miR-7160-5p
- hsa-miR-7977
- hsa-miR-887-5p
- hsa-miR-940

microRNA set: MATN3
